Gene set: collagen biosynthetic process
Species: Homo sapiens
Database: Harmonizome dataset GO Biological Process Annotations 2025
Description: The chemical reactions and pathways resulting in the formation of collagen, any of a group of fibrous proteins of very high tensile strength that form the main component of connective tissue in animals. Collagen is highly enriched in glycine (some regions are 33% glycine) and proline, occurring predominantly as 3-hydroxyproline (about 20%). (Gene Ontology, GO_0032964)
Link: http://amigo.geneontology.org/amigo/term/GO:0032964
Set type: biological process
Association: gene-biological process associations from curated gene annotations
Measurement: association by literature curation

Genes (10):
ADAMTS3, COL1A1, COL5A1, P3H3, P3H4, PCOLCE, RCN3, TMEM131, TRAM2, TRAPPC8
